# Sfxn3

Organism: Mus musculus
Source: miEAA, miRTarBase mature

microRNAs (6):
mmu-miR-1896, mmu-miR-1199-5p, mmu-miR-3074-2-3p, mmu-miR-706, mmu-miR-7b-5p, mmu-miR-1933-3p
